GO term: response to alcohol
Species: Macaca mulatta
Database: Gene Ontology annotations
Description: Any process that results in a change in state or activity of a cell or an organism (in terms of movement, secretion, enzyme production, gene expression, etc.) as a result of an alcohol stimulus.
Identifier: GO:0097305
Parent terms: is a response to oxygen-containing compound
Child terms with annotated genes: response to prostaglandin E (15); response to ethanol (13); response to cortisol (3); response to cholesterol (16); response to indole-3-methanol (5); response to prostaglandin D (5); cellular response to alcohol (45); response to rapamycin (2); response to camptothecin (3); response to dehydroepiandrosterone (1); response to 11-deoxycorticosterone (1); response to aldosterone (3); response to forskolin (7); response to phorbol 13-acetate 12-myristate (3)
Aspect: biological process
Evidence codes: IEA electronic annotation

Genes annotated directly (2):
- GLRA1 (glycine receptor alpha 1): involved in, IEA
- TGFBR1 (transforming growth factor beta receptor 1): involved in, IEA

Further genes annotated to more specific terms (73):
TNFSF4, CTNNB1, SLIT3, SFRP1, SCN11A, ADCY5, GPLD1, WNK4, RAD51, ADCY3, SLC12A3, ABCA2, TGFBR3, GNAI1, BLM, GRIN1, PMVK, CREB1, SMAD2, SMO, GPR155, TGFBR2, ANKRD13C, SPHK2, PTCH1,
CRHBP, LOC711440, ADAM15, CCR7, ADCY7, CDH1, AKR1C1, PTGER2, DBH, CFTR, PTGER1, GRIN2B, CCL21, GLRA2, TGFB1, SLC5A5, TH, CTNNA1, GRIN2A, SOD1, SPIDR, LARP1, JUP, CCR5, LOC694289,
AKAP8, PTGDR, CCL3, A0A1D5RF97, GOLPH3, LRP6, KLF9, OPRM1, GOT2, STK39, MLC1, MAP4K1, PTGFR, GNAQ, SLIT2, GRIN3A, ADCY6, LOC699486, BRCA1, PTGER4, OSBPL7, AHR, CCL19
